MP:0004189 abnormal alveolar process morphology
Mus musculus, Enrichr library MGI Mammalian Phenotype 2017

Set type: genes associated with a phenotype

Genes (15):
- Inhba (inhibin beta-A)
- Il12b (interleukin 12b)
- Dmp1 (dentin matrix protein 1)
- Postn (periostin, osteoblast specific factor)
- Ctsk (cathepsin K)
- Il10 (interleukin 10)
- Sh3bp2 (SH3-domain binding protein 2)
- Nfic (nuclear factor I/C)
- Il4 (interleukin 4)
- Pfas (phosphoribosylformylglycinamidine synthase (FGAR amidotransferase))
- Nfe2l2 (nuclear factor, erythroid derived 2, like 2)
- Ifng (interferon gamma)
- Smpd3 (sphingomyelin phosphodiesterase 3, neutral)
- Ednra (endothelin receptor type A)
- Alpl (alkaline phosphatase, liver/bone/kidney)
